GO term: lateral element
Species: Caenorhabditis elegans
Database: Gene Ontology annotations
Description: A proteinaceous core found between sister chromatids during meiotic prophase.
Identifier: GO:0000800
Synonyms: axial element
Parent terms: is a cellular anatomical structure; part of synaptonemal complex
Aspect: cellular component
Evidence codes: IDA direct assay

Genes annotated directly (5):
- him-3 (HORMA domain-containing protein): located in, IDA PMID:10485848
- syp-3 (Synaptonemal complex protein 3): located in, IDA PMID:21840865
- htp-3 (HORMA domain-containing protein): located in, IDA PMID:16360034; IDA PMID:21840865
- htp-2 (HORMA domain-containing protein): located in, IDA PMID:18923085
- htp-1 (HORMA domain-containing protein): located in, IDA PMID:18923085
